Cladosporium herbarum: curated Gene Ontology annotations
Source: UniProt-GOA
Evidence codes: EXP inferred from experiment; IDA direct assay; ISS sequence or structural similarity

cytoplasmic translation (biological process, GO:0002181)
- A1KXP4 (Translationally-controlled tumor protein homolog): involved in, ISS

mannitol metabolic process (biological process, GO:0019594)
- P0C0Y5 (NADP-dependent mannitol dehydrogenase): involved in, IDA PMID:16608840

negative regulation of microtubule depolymerization (biological process, GO:0007026)
- A1KXP4: involved in, ISS

protein homotetramerization (biological process, GO:0051289)
- P0C0Y5: involved in, IDA PMID:20420880

proteolysis (biological process, GO:0006508)
- B7ZK61 (Subtilisin-like serine protease Cla h 9.0101): involved in, ISS

IgE binding (molecular function, GO:0019863)
- B7ZK61: enables, IDA PMID:19162325

NADP binding (molecular function, GO:0050661)
- P0C0Y5: enables, ISS

mannitol 2-dehydrogenase (NADP+) activity (molecular function, GO:0050085)
- P0C0Y5: enables, IDA PMID:16608840

protein homodimerization activity (molecular function, GO:0042803)
- P0C0Y5: enables, IDA PMID:20420880

serine-type endopeptidase activity (molecular function, GO:0004252)
- B7ZK61: enables, ISS

cytosol (cellular component, GO:0005829)
- A1KXP4: located in, ISS

extracellular region (cellular component, GO:0005576)
- HCh-1 (Class I hydrophobin 1): located in, EXP PMID:12534552
